Organism: Rattus norvegicus
Source: Gene Ontology annotations
Aspect: biological process
Evidence codes: ISO sequence orthology

Genes annotated directly (1):
- Acvr1 (activin A receptor type 1): involved in, ISO

GO term: endocardial cushion cell fate commitment
The commitment of a cell to an endocardial cushion cell fate and its capacity to differentiate into an endocardial cushion cell.
Identifier: GO:0061445
Parent terms: is a endocardial cell fate commitment; part of endocardial cushion cell differentiation
